Organism: Homo sapiens
Source: Human Reference Atlas ASCT+B tables
Organ: allen brain
References: Siletti, Kimberly et al. 2022. "Transcriptomic diversity of cell types across the adult human brain." bioRxiv. https://doi.org/10.1101/2022.10.12.511898; https://doi.org/10.1101/2022.10.12.511898

Gene markers (2):
DCDC2C PENK

Cell type: MSN_217, allen brain
Located in: gray matter of forebrain
